Gene set: pdk4
Species: Homo sapiens
Database: Harmonizome dataset GeneRIF Biological Term Annotations
Description: pyruvate dehydrogenase kinase, isozyme 4. This gene is a member of the PDK/BCKDK protein kinase family and encodes a mitochondrial protein with a histidine kinase domain. This protein is located in the matrix of the mitrochondria and inhibits the pyruvate dehydrogenase complex by phosphorylating one of its subunits, thereby contributing to the regulation of glucose metabolism. Expression of this gene is regulated by glucocorticoids, retinoic acid and insulin. [provided by RefSeq, Jul 2008] (NCBI Entrez Gene Database, 5166)
Set type: biological term
Association: gene-biological term associations from literature-supported statements describing functions of genes
Measurement: association by literature curation

Genes (13):
ENHO, ERBB2, ESRRG, MAPK1, MAPK3, NR1H4, PDHA1, PDK2, PDK3, PDK4, PPARD, PPARGC1A, RELA
